Hepatitis B virus: curated Gene Ontology annotations
Source: UniProt-GOA
Evidence codes: IDA direct assay; IPI physical interaction; ND no data

molecular_function (molecular function, GO:0003674)
- Q14553 (Predicted surface antigen fusion protein): enables, ND

protein binding (molecular function, GO:0005515)
- C (Capsid protein): enables, IPI with UniProtKB:P31941 PMID:24557838; enables, IPI with UniProtKB:Q9GZX7 PMID:26867650; enables, IPI with UniProtKB:P13987 (occurs in nucleus) PMID:24036449
- x (Protein X): enables, IPI with UniProtKB:Q16531 PMID:19966799
- X (Protein X): enables, IPI with UniProtKB:P05981 PMID:15614436; enables, IPI with UniProtKB:Q13309 PMID:16376880

cellular_component (cellular component, GO:0005575)
- Q14553: is active in, ND

host cell nuclear membrane (cellular component, GO:0044200)
- X: colocalizes with, IDA (part of obsolete immortal cell line cell) in interaction with taxon 9606 PMID:15614436

biological_process (biological process, GO:0008150)
- Q14553: involved in, ND

negative regulation of apoptotic process (biological process, GO:0043066)
- X: involved in, IDA PMID:15614436

positive regulation of hepatocyte proliferation (biological process, GO:2000347)
- X: involved in, IDA (occurs in obsolete immortal cell line cell) PMID:15614436

positive regulation of viral transcription (biological process, GO:0050434)
- X: involved in, IDA (has input UniProtKB:Q89714) PMID:15614436
